Relations of Homo sapiens NRXN2 in MSigDB transcription factor motif sets, through Pathway Commons

NRXN2 has its expression controlled by ATF4; ESRRA; JUN; MAFG; MAZ; MYOD1; NF1; NFE2L1; NFE2L2; SF1; ZEB1.